Organism: Homo sapiens
Source: Gene Ontology annotations
Aspect: molecular function
Evidence codes: IBA biological aspect of ancestor; IDA direct assay; IEA electronic annotation; IPI physical interaction; ISS sequence or structural similarity; NAS non-traceable author statement; TAS traceable author statement

Genes annotated directly (13):
- ADISSP (adipose secreted signaling protein): enables, IDA PMID:32024300
- AKAP11 (A-kinase anchoring protein 11): enables, TAS PMID:10209101
- DYNLT4 (dynein light chain Tctex-type 4): enables, IDA PMID:23789093
- KCNQ1 (potassium voltage-gated channel subfamily Q member 1): enables, IDA (occurs in heart) PMID:11799244
- LILRB1 (leukocyte immunoglobulin like receptor B1): enables, IPI with PTPN6 PMID:11907092; IPI with PTPN6 PMID:18802077; IPI with PTPN6 PMID:9285411; IPI with PTPN6 PMID:9842885
- LILRB2 (leukocyte immunoglobulin like receptor B2): enables, IPI with PTPN6 PMID:9842885
- PHACTR4: enables, ISS; IEA
- PPP1R15A: enables, IDA PMID:11564868; IPI with PPP1CA PMID:12556489; IPI with PPP1CA PMID:21518769; IPI with PPP1CA PMID:34847777
- PPP1R15B: enables, IPI with PPP1CA PMID:34847777; IPI with PPP1CA PMID:38159565
- PPP1R9B: enables, NAS PMID:11278317; IEA
- SH3RF2 (SH3 domain containing ring finger 2): enables, IDA PMID:19945436; IBA
- SHOC2 (SHOC2 leucine rich repeat scaffold protein): enables, IDA PMID:25137548
- TPRN (taperin): enables, IPI with PPP1CA PMID:23213405

Genes annotated directly: enables, IEA (6):
- STAU1 (staufen double-stranded RNA binding protein 1)
- FER (FER tyrosine kinase)
- PPP1R10
- PPP1CA
- SMTNL1 (smoothelin like 1)
- PPP1CC

Genes annotated directly: enables, IBA (8):
- PPP1R11
- PPP1R3A
- PPP1R3B
- PPP1R3C
- PPP1R3D
- PPP1R3E
- PPP1R3F
- PPP1R3G

GO term: protein phosphatase 1 binding
Binding to a protein phosphatase 1.
Identifier: GO:0008157
Parent terms: is a protein phosphatase binding
